Gene list: GOBP_REGULATION_OF_GASTRULATION
Species: Homo sapiens
Database: MSigDB 2026.2.Hs, GO biological process
Description: regulation of gastrulation
Exact source: GO:0010470

Members (9):
- TENM4 (teneurin transmembrane protein 4)
- SCX (scleraxis bHLH transcription factor)
- LHX1 (LIM homeobox 1)
- CRB2 (crumbs cell polarity complex component 2)
- FOXA2 (forkhead box A2)
- OTX2 (orthodenticle homeobox 2)
- OSR1 (odd-skipped related transcription factor 1)
- POGLUT1 (protein O-glucosyltransferase 1)
- RACK1 (receptor for activated C kinase 1)
